Disease: Bardet-Biedl syndrome 20
Species: Xenopus laevis
Database: Alliance of Genome Resources disease annotations
Description: A Bardet-Biedl syndrome that is characterized by rod-cone dystrophy, postaxial polydactyly, truncal obesity, renal anomalies, and learning disability, as well as hypogonadism in males and genital abnormalities in females and that has material basis in homozygous mutation in the IFT172 gene on chromosome 2p23.
Identifier: DOID:0081009
Synonyms: BBS20
Parent terms: is a Bardet-Biedl syndrome
Evidence codes: IEA electronic annotation

Associated genes (1):
- ift172.L (intraflagellar transport 172 L homeolog): implicated via orthology, IEA based on IFT172 (Hsa)
